Organism: Arabidopsis thaliana
Source: AGRIS AtRegNet (part 1 of 2)

DAP-seq targets, PMID 27203113 (4355):
AT3G48950, GLIP1, AT2G30300, RHS17, RHA3B, DJ1B, HDG11, ERF6, AT2G28790, AT1G78910, AT4G17800, AT3G44970, AT4G24780, AT2G27500, NATA1, SWEET13, AT1G63040, MAKR2, EB1B, ALN, XTH31, AT4G14970, ENODL8, AT3G05610, AT3G06750,
AT2G26680, AHP5, CPK15, AT1G53070, AT3G02750, AT4G38660, AT3G13040, LBD11, AT4G17840, AT1G45010, AT1G27420, HFR1, E2F3, AT2G27240, AT5G03660, AT5G46260, NKS1, AT2G40250, CYP86A2, AT3G04010, WAVH1, cycp3;1, AT5G57123, AT1G76630, AT1G07870,
AT1G30780, PLL1, AT5G43020, AT1G77500, AT1G64490, AT2G24170, AT3G23770, AT5G65660, RAC3, AT5G08060, AT5G03810, AT1G69130, RAB1C, AT1G72160, AT5G08390, AGL71, AT2G35840, AT1G09157, AT3G15250, CPK4, AT3G26590, COL3, RDUF2, AT5G11940, IQD25,
SCAMP2, AT3G33530, SR1, FH4, ASG1, AT1G11930, AT3G54802, AT4G02010, AT1G65385, AT4G31760, AT2G32380, CNGC5, LSH4, HLS1, AT3G58860, AT1G26850, AT4G14980, AT4G04120, RALFL14, AT5G64250, TCP17, AT1G02965, AT5G13655, AT3G08920, AT3G42800,
TPS10, AT3G06880, AT5G44570, ARI4, AT1G67865, MAP65-8, AT1G49580, ENODL2, AT3G49970, AT1G63420, AT5G60080, AT5G66420, XDH1, AT3G61829, AT5G61200, AT3G61200, AT5G42825, ADT1, AT3G21300, AT5G53500, AT5G15040, TIM13, AT1G30757, AT1G29240, AT5G18130,
AT1G35700, CYP71B21, RRP4, AT1G68340, GATA2, AT4G08540, TED4, PAL1, SYP21, AT4G29780, NTL9, AT4G37920, UMAMIT11, AT3G16330, AT5G42720, LECRKA4.2, LGO, AT3G01513, AT3G27250, AT5G40620, CYCP3;2, emb1129, AT2G40130, APRL4, AT1G20970,
AT2G21180, PERK4, WRKY27, AT4G20210, UPL2, AT2G46940, GH9C2, TPS11, AT4G26030, HB33, AT3G19660, AT5G11990, AT2G04280, AT4G39820, AT3G50390, AT5G50150, AT1G54740, GAMT1, AT4G02655, AT5G44220, AT4G10390, 3xHMG-box1, AT5G38600, LNG2, VAP27-2,
SYP111, AT2G44210, AT1G30130, maMYB, AT1G29730, AT5G41590, ATB BETA, AT1G06760, AT1G68905, AT5G16160, ALDH2B7, SRS6, emb1997, ESE2, PRA1.B2, AT1G53620, SNRK2.5, AT4G06700, AT1G18990, AT1G72460, AT2G05500, MIR390a, AT4G21740, TAF13, AT5G43150,
STP6, CLE14, SRF7, AT4G36970, SPDS3, BGLU28, AT5G32925, AT3G19460, AT5G25750, AT2G48090, MCCA, RKF3, TCP14, NVL, AT2G36470, BGLU3, PIP5K2, AT1G02070, AT4G18660, UBC4, NRT1.8, AT1G45248, AT5G64640, AT5G57010, AT1G34575,
AT5G50130, AT1G10690, AT5G60990, GA2OX6, AT3G50940, OCT5, AT2G05753, AT1G50780, AT3G27416, CNGC15, AT5G27690, KAI2, AT4G20325, AT5G28237, AT3G17920, ARF2, AT2G42040, DEAR2, AT5G24430, ENODL9, AILP1, AT1G20132, YUC7, Cpn60alpha2, AT3G18235,
AT5G12270, RAS1, AT3G28310, AT1G04480, RPN1A, AT1G32975, MIR406, TIP3;1, MIR844, GOS12, AT5G65300, BGLU29, SLK1, NRT1.1, CLC-F, TBL2, NIT2, BLH4, WIH1, ADT5, AT1G56020, CYP71A19, AT4G10895, AT2G36580, AT2G40990,
Phox1, EMB1303, AT4G19420, APC6, AT2G42990, AT3G24760, DAA1, AT1G23560, PUT5, AT5G01910, ICK1, PME38, AT3G01325, SNOR77, AT5G60680, AT4G05556, AT4G32330, AT5G22150, AT2G32490, TOR, AT5G54240, NAC067, AT5G26740, CLH1, AT1G24600,
AT5G66240, AT5G55350, ROF1, AT4G22580, AT1G20990, ATGP4, LON3, AME3, AT1G61260, AT4G01400, AT2G45590, AT3G43270, TPPG, SBTI1.1, IAR4, AT2G29660, HSP60-2, AT4G37420, AT5G18260, DOF2, DL1E, AT1G49490, VIP2, MIR157c, AT1G09176,
PHT1;5, CRR21, AT5G10900, NAC069, AT2G34380, AT2G16367, AT2G25697, RHA1A, AT3G10430, AT5G16550, WIN1, AT3G22180, AT3G10510, AT5G02970, PA2, ESL1, AT5G67340, AT2G05770, AT1G08180, AT2G33170, AT2G41380, AT5G32450, ICK5, AT2G18193, AT5G57120,
AT1G68585, AT2G13660, AT4G35070, KNAT2, PEN3, Cpn60beta3, WAKL3, PGA4, RSW10, AT5G49560, AT3G13500, AT4G35240, MAPKKK14, AT5G50010, AT4G37660, AT5G43400, PAP1, AIF1, AT2G38630, TBL19, AT2G31940, AT3G51180, AT5G49220, AT3G23160, AT5G37480,
AT5G09210, AT4G16140, MSH6, NP2, AT5G01200, AT4G23540, FRA8, AT3G60966, UTr7, RLP27, AT3G47980, AT2G02060, AT3G18310, APRR4, VAB2, AT5G22100, AT5G53260, RAP2.12, LTPG2, EDA6, AT5G09975, AT3G07320, AT2G42230, AT1G05870, AT3G41761,
AT4G32460, AT1G78820, AT4G19390, AT4G23271, AT2G14255, AT3G01850, AT5G44350, AT1G60545, CSLA02, AT5G27345, AT1G29470, AT5G19090, AT5G17780, AT1G71430, AT5G05570, NRAMP2, MTHFR1, AT5G43660, EMB2271, AT3G23760, SHV2, AT5G23950, SAHH2, AT4G28380, AT4G03364,
LHCA2, AT5G49280, COR47, ELF7, CRF1, AT3G03410, AT5G61990, AT5G10340, TPR12, AT3G18880, GCR1, HVA22H, AT4G10030, AT4G01410, NIP6;1, AT5G35090, ARAD1, AT1G31150, AT5G08320, BGAL10, PDF1.4, FY, GATA12, LTP2, AT1G77010,
NSH3, CSLD4, AT4G25730, HSFA3, CYP705A23, BUBR1, AT1G01930, AXS2, AT5G65740, RACK1C_AT, AGL15, AT1G29290, AT5G38790, AT1G51370, AT3G44798, HEN4, BCA5, TRM9, CAT6, ANNAT1, AT3G21320, AT5G62560, INP1, AT2G24420, CPK32,
MKS1, AT1G14990, RR22, SPL1, TPPF, PAO5, AT1G33320, ATECP31, ABCG15, CIPK9, AT5G41870, TLP-3, B73, AT5G09620, COBL7, AT1G11590, AT1G61730, AT4G17718, PP2CG1, AT1G08050, AT4G18930, PAB6, HAI3, AtRZ-1c, AT5G27900,
AT1G75880, ARA12, AT5G49180, AT2G42425, ATPD, ROC5, FLA2, AT5G60460, AT3G19690, AT3G07760, OPCL1, OFP16, NEK3, AT4G01240, PG2, AT5G64735, AT4G22640, AT4G16670, AT2G43850, AT4G11950, AT4G02360, LBA1, AT5G02430, AT3G19520, 3xHMG-box2,
AT3G46911, CYP707A1, PGSIP3, ILP1, AT4G19430, AT1G06148, URO, PIRL8, OFP7, WNK1, AT4G37895, AT2G21080, AT1G77932, AT1G12570, LEA18, AT3G49900, PUB9, AT3G31425, AT1G20530, TBL5, NTRC, ARCK1, DELTA-TIP, EMB1586, SGR9,
LZF1, AT5G01780, AT1G49050, ABCF1, FTRA1, AT1G66360, LUL3, ATG8C, AT1G79630, EMB1789, iqd32, AT1G64530, AT2G37200, OPT8, HERK1, AT5G47380, AT5G27715, AT3G24200, AT4G10270, AT5G35570, LTL1, AT2G24615, AT1G64870, CYP91A2, AT1G80180,
AT3G09385, AT4G36610, AT5G04550, AT5G55410, AT3G09630, AT5G21080, AT2G45630, NDL2, AT3G62070, SPHK2, TIP2;2, TGA7, SPPL3, GGP1, AT1G58170, LYM1, AT5G63130, AT2G18890, AT3G27410, APT3, DIS2, AT1G22540, AT5G01230, AT1G23074, AT1G61620,
AT1G02870, AT4G36988, AT5G55180, AT4G23420, AT5G47480, SUC2, AT4G40045, AT3G48450, AT2G28085, AT1G72880, AT5G40800, AT5G07960, SUVR4, AT1G28135, AT1G21590, HSFB2A, AT5G13030, GLX2-5, PMP, HSF4, CYP76C1, RABA5b, AT5G49110, AVA-P2, AUX1,
AT4G25225, AT3G06170, AGD6, NAC028, SPS2F, UGT78D3, AT2G17880, LAC1, KIN11, AT4G08110, CYP78A10, AT2G36220, AT5G01250, GAD2, AT3G26110, WRKY15, YAB3, WAG2, MAGO, AT5G40460, AT4G12980, MIR779, AT2G47890, AT5G24200, AT5G19570,
STR16, AT5G27095, AT5G44060, CPK5, PLA-I{beta]2, NCED9, GBF6, AT4G01700, AT5G40310, AT5G65990, AP4.3A, AT4G25845, AT1G55928, AT4G36010, CHR1, AT3G50140, AT3G48800, AT3G15570, HSF1, AT5G62340, UKL2, AT1G49200, AT2G35260, AT1G76640, AT1G52510,
AT5G60978, FIO1, AT5G66840, AT4G38090, AT5G50011, AT1G76240, IBR10, AT2G33160, AT5G36210, 4CL8, HS1, AT3G50650, TBL13, SYP32, TGG3, LARP1c, AT4G28480, ABCG12, ACBP2, ANTR2, AT1G79170, CYP706A1, AT1G32630, H2AXA, AT5G21020,
TBL16, AT4G39360, AT4G21323, AT3G27025, AT2G23540, AT5G01740, AT3G17720, AT5G24316, ABCB16, BXL2, AT5G58480, NOI, AT1G75580, PGDH, AT1G23220, TLP11, AT1G36150, PAP15, AT4G35510, AT5G10830, AT1G33450, JAZ4, MYC2, AT5G31804, AT2G44360,
AT1G53180, ATI1, AT5G21110, AT1G09740, AT4G34540, AT5G40540, AT5G62820, AIM1, PREP2, AT3G05470, PBC2, AGO10, AT1G80500, AT2G19840, AT2G29654, AT4G23740, ATBET12, CLE27, AT1G16705, CRF8, AT4G16980, AT5G40316, MIF3, PAD4, AT1G02816,
AT1G21140, MUM4, AT4G33070, CYP96A5, MCM6, AT4G00390, AT1G33530, AT3G60410, AT1G54420, TET7, MIR172b, AGC2-1, AT5G42120, AT1G68568, OPT4, SRC2, AT5G38340, MSR1, AT1G02660, AT4G21780, AT3G22410, CSLE1, AT4G12790, RSW3, HA2,
AT4G23432, AT4G20840, AT4G36245, AT1G52087, AT3G62810, EMB2730, AT5G09430, AT3G13510, AT1G26240, SAP7, AT5G47570, AT2G40780, AT1G20740, AT5G44660, SIEL, AT3G01472, RRP41, MMZ1, PRA1.G1, MMZ3, AT1G30730, AT3G13175, AT1G69050, AT1G21530, CRK10,
AT2G35945, AT4G11270, AT5G27990, AT2G23390, AT3G18777, UGT72B3, AT5G62660, AT2G05260, PES2, AT2G16750, ATGLR1.2, AT3G19274, AT5G61560, AT4G24110, AT3G57500, AT2G47970, AT1G53760, RABH1d, AT3G12345, LRX3, AT4G08093, AT3G07350, C/VIF2, AT1G34640, AT5G05190,
ERF4, AT1G68820, AT1G76360, AT1G21010, AT4G24970, GATA9, AT1G76940, CAK4, AT3G51090, MMD1, LUP1, AT2G33620, AT5G24820, CDT1A, AT2G19630, HON4, AT4G40070, IQD3, CHX24, MC8, AT1G75890, AT1G71828, PK3, AT3G09310, AT1G18290,
AT2G19660, GCL1, AT1G51870, AT5G44040, ST2A, AT5G41380, BBX21, TLP7, 5PTase14, AT4G33150, AT2G36110, AT2G28130, AT4G00030, AT5G09820, UTR1, COB, UGT78D1, AT5G23360, AGL77, AT1G09920, AT3G15200, SLD2, AT4G20230, RFC2, CSLB04,
AT5G12940, AT2G15325, AT1G05136, AT5G59250, ARF6, GORK, AT5G07030, AT1G21670, SMT2, AT1G56080, AT1G67760, AT4G29310, AT5G65860, PAO1, EGL3, PRMT11, AT3G11770, VAMP726, AT1G75460, AT1G07650, IQD24, AT1G71410, ABCI16, AT3G12050, LARP6a,
AT5G01980, AT3G04270, AT1G14090, IPT2, AT3G07250, AT1G02405, AT1G63240, AT2G37290, SRO1, AT1G33260, CDT1, AT2G12646, MYB13, RCI2B, AT3G55690, HDA6, AT1G64500, AT4G22620, AT4G16190, AT1G73875, AAO2, TPR3, AT3G54390, AT5G12100, FACE2,
TRM22, PRHA, AT5G17540, AT5G62280, IRE1A, AT4G14135, BGLU9, AT1G05380, AT3G15640, MAPKKK18, AT1G11380, MC7, AT3G61420, AT2G05800, AT1G77600, AT1G15060, AT3G58180, MYB68, JAZ10, AT1G78310, GDU5, AT5G26260, AT2G46050, AT1G14580, EXO84B,
SUN1, AT5G14540, AT1G59740, AT1G57550, AT3G57120, ABCB17, AT4G31880, AT2G26455, GATA10, AT5G14680, AT3G19070, AT5G37250, AT3G16350, TT5, GAD3, BOR5, STH, DIC3, AT2G15560, AT3G11150, SIP1, FP3, SDP6, AT2G34810, emb2731,
AT3G10720, AT2G04080, AT3G33575, AT4G03480, AT1G45760, AT3G57420, DDF1, ERF14, AT5G62210, AT1G66130, AT3G09060, AUG1, AT3G60420, MYBR1, AT5G39020, sks12, AT3G42148, AT5G07730, RHA2A, AT3G18670, AT5G01670, AT3G12470, AT1G31850, AT2G25910, AT2G46170,
ABCG19, AT1G18486, AT4G13590, AT2G45730, GH9B1, AT3G01820, AT1G33900, AT2G25737, GXMT1, FBH1, AT4G05500, EMB1467, CRF6, AT1G43245, AT3G59580, EXLA3, CPSF30, SUN2, SRS7, MCM10, AT2G20784, AT5G60190, AT3G25725, AT5G59732, AT2G42920,
AT1G37036, NAC2, GLX1, AT3G01930, AT2G01680, PHT1;9, AT5G57070, AT1G51970, GAE3, AT3G24240, SNRK2.3, AT4G35025, UGT75B1, AT4G14100, AT1G55820, AT4G14330, AT4G04990, AT4G34960, TPK4, CAT9, AT1G32740, AT2G16210, AT5G41140, AtATG18a, HVA22D,
AT4G34975, AT4G31875, Hop2, BKI1, BLI, NRT2.5, ABCG41, MUR3, DGK1, AT3G18250, AT5G49440, AT3G15520, AT3G14800, AT3G02060, MIR168b, AT1G55690, AT3G28220, AT1G47655, CDR1, AT5G59760, AT3G25030, RL6, RFC3, AT5G03590, AT4G16450,
AT4G37130, AT5G44575, AT3G20650, AT2G05810, AT2G38030, STP1, QUA1, OBE1, NF-YB3, AT3G27809, AT1G66890, RD21A, AT4G32780, PWP2, AT3G27400, AT1G72500, AT5G09880, AT3G44950, AT2G41410, AT4G10370, AT5G56960, AT2G41890, CCR3, AT4G14380, AT3G24190,
AT4G23493, ARIA, SKS6, ZAT6, FRB1, GRP2, AT3G52480, ATSAC1B, AT1G02960, HAI2, ATK2, AT3G29515, AT1G02550, AT3G17080, AT5G08540, AT3G19910, SS2, AT5G60800, AT3G03670, AT4G34588, AT5G56880, AT3G17130, VFB1, AT4G36660, RLK1,
AT5G61050, AT1G64710, GSTF10, GAUT4, EMB1968, AT1G75860, AT4G39810, EMB175, AT2G48020, TCP4, AT3G47200, SYD, AT5G48900, MES7, ATMS1, AT5G17930, POM1, GH3.1, AT1G51980, GH9B8, AT3G11560, HSL1, AMT1;3, FBH3, AT5G65320,
AT1G33860, AT5G05550, AT5G05050, AT1G10090, TAF2, AT4G16040, RAD23A, AT4G39345, AT1G10747, LAC16, SPD1, AT1G56500, LOG6, TSD2, LARP1a, AT1G72120, AT1G31550, AT4G32272, AT3G50665, AT2G41750, AT3G07870, AT2G19572, CYP81D2, AT3G06125, AT2G35580,
AT4G31441, SPL12, AT2G28120, AT1G53400, ABCB22, AT1G62870, AT5G28300, AT5G39785, HB23, AT1G62330, AT4G15765, PTB1, RHC2A, AT3G42180, AT5G58530, AT5G47860, AT2G41710, AAP2, AT5G13340, AT4G07965, AT4G18530, AT3G18360, CEN2, IGPD, AT4G13615,
AT3G60110, AT3G03580, AT3G15534, AT5G67290, DBP1, AT4G22265, AT3G14067, MES10, EXLA2, SUS3, BBX31, SHN3, AT1G02710, MSS3, LBD38, CK1, RHD1, MYB3R-5, NHL12, AT4G10330, AT5G21910, AT1G06000, AT1G01225, RSH4, AT5G08580,
LDL1, AT1G02391, AT5G58375, GSTU23, PUB12, VIM5, ABCD2, ABCB1, AT3G15280, SCPL7, AT3G08680, ZFN3, AT1G70970, AT5G35870, DL1C, OFP1, AT5G15140, AT2G28510, AT3G25960, MIR408, AT5G66790, AT3G28200, SAUR21, CIPK5, AT1G18440,
sks3, MTO1, AT2G11005, AT5G11840, AT4G19270, AT2G25130, IAA5, PHOT2, AT2G15300, bZIP5, AT1G75050, AT1G27700, AT3G22800, AT5G42850, JAG, AT1G59535, AT3G51660, SQE3, AT-HSFB2B, LSH10, AT3G53940, AT5G41580, AT3G24480, ELIP2, MIR166g,
CSLD2, CAMBP25, AT3G19370, AT1G01540, AT1G78040, AT3G55960, AT3G02640, AT5G65220, AT4G14300, AT1G14590, MRH2, AT5G16740, CYP81F2, AT1G49475, PHS1, AT2G01970, TH8, AT3G04640, CCB3, AT4G21890, ARC6, AT4G11870, NAC032, AT5G61330, AT5G65480,
AT3G50250, AT4G13720, PDLP3, AT3G58630, CDC48C, AT4G02420, AT5G06670, AT5G02870, AT1G23270, PAB4, AT3G55920, SIM, AT4G29030, AT3G46570, AT2G37580, AT5G47660, AT4G22770, NAC046, AT2G23300, RALFL34, AT2G33705, GYRA, AT1G25400, AT1G77280, AT3G11100,
AT3G14820, PI4K GAMMA 1, AT1G34315, AT2G23120, AT1G19480, emb1692, PS1, AT4G07915, AT3G33058, iqd21, LPLAT1, AT3G20015, AT4G37445, NF-YC7, AT1G68030, BLH2, AT1G67280, WES1, MAP70-1, FLA7, SWI3B, AT5G13200, AT1G55221, THFS, AT5G56890,
PLDBETA1, PIL6, AT2G28480, BRIZ1, EXL7, KNAT7, AT3G60965, GAUT1, ENODL19, TLP8, AT5G61390, AT3G19120, AT1G65070, PMEPCRA, AT1G07901, MAPKKK16, AT1G75550, AT2G18010, G6PD2, CYP76C2, HIPP27, NDL3, MIND, AT2G15345, AT2G41800,
PIN4, AT5G37270, AT5G19630, AT3G02930, ADS2, AT1G16850, LRX2, AT1G79030, AT5G07570, CAX7, EIF2, AT5G07870, AT3G59660, KPHMT1, SCL3, AT1G19230, AT5G05090, PLC1, AT2G46535, AN, APG1, AT4G21363, AT3G19320, AT2G23790, JAZ1,
MSS1, FEZ, ABO5, AT4G36850, AT-HF, CCD7, BSK3, AT1G12064, AT4G19980, AT5G59360, AT3G54510, AT4G12290, EMB2770, BMY3, AT4G22505, AT1G35465, RHON1, AT5G50450, AT1G16445, TET9, AT3G50210, NIMIN-2, NAC062, SHA, AT1G11740,
AT2G24560, WOX1, CYCD4;2, AT3G22968, CYP707A2, PER64, P1R3, ATG18C, SDH4, GAD4, DHS1, AT1G67590, AT2G37370, AT1G62500, CYP77A4, AT2G28440, AT1G58235, AT2G17050, FBA8, AT5G11570, ABCC2, AT2G12462, AT1G01810, AGP6, AT5G18220,
ALC, AT3G22490, MEE25, AT4G16550, AT1G76140, MYB32, PHYB, AT2G41178, ATG8H, NYE1, AIL6, AT5G01881, AT4G26540, WDR5a, AT1G21050, PERK14, AT5G41810, WRKY8, AT5G05790, WRKY18, TRM11, FPF1, AT2G29030, AT1G80380, LCR69,
TT4, AT5G58400, AT3G04050, PXY, AT2G27660, PSBR, CIL, AT1G58643, AT5G18540, AT2G36320, AGL99, BEL10, AT1G17680, FLA20, MES3, AT5G42570, AT1G52342, AT3G03920, PGPS2, AT4G21580, TLP2, AT1G67920, AT5G44417, TBL45, AT1G50270,
AT3G53140, HRS1, BGLU15, PSB27, AT5G67455, MYB87, AT1G28600, PTAC5, BEH1, IDD11, AT5G11230, PRXR1, AT3G18950, AT3G26770, AT5G61880, G18E, AT1G78850, CYP82G1, UPL6, LRP1, MIR157a, AT2G40270, FAD2, MAPR4, AT1G29160,
ACA10, CLE5, AT1G19190, AT2G33550, AT4G34280, AT1G33200, AT3G57750, AT1G08165, AT1G11100, AT3G30834, AT2G35155, ECI1, AT5G51570, AHL20, AT1G20490, MAPKKK20, AT1G70270, POLGAMMA2, AT3G25577, AT1G20795, UMAMIT45, THH1, AT4G07950, AT3G07000, AT1G67950,
FUS3, MOT2, AT5G41470, AT5G03140, AT4G20880, PLAT3, ATL43, AT4G34670, NLP7, ALE2, AT5G33382, AT1G11700, GH3.4, AT1G35570, AT1G56540, AT2G15440, AT2G28720, AtHB23, PYL6, Sadhu4-2, GONST2, AT3G59130, AT1G14390, AT2G15880, COR314-TM2,
AT1G55760, AT4G02090, AT1G60525, AT4G00300, MIR777, RABA5E, ACHT3, AT1G35830, GalAK, SRPK4, CPL3, RIE1, PERK15, XT2, AT4G23520, HTB2, ILR2, CARB, AT1G20480, AT3G08810, AT5G13260, HA3, AT5G62960, AT2G25330, AT3G50925,
PMR6, AT2G44370, AT4G26550, AT5G58005, CLE12, AT3G29240, AT5G57391, EDE1, NIA2, ASPGB1, KOM, FIM1, AT4G33660, AT4G34090, AT1G75090, JP630, ATHB13, AT5G20110, AT1G10140, AT5G06440, AT5G14230, AT1G49640, GLE1, iqd2, ADS1,
AT4G39050, AT5G02160, BRH1, VFB3, AT4G21520, mSFC1, AT5G60615, AT1G72600, AT2G26120, NCED6, AT4G36032, AT1G30800, AT5G66150, AT5G03795, AT3G50790, AT5G19670, PDC3, LHB1B2, ATHXK4, AT4G24310, AT1G80930, AT5G38310, AT1G62520, AT3G57780, AT1G04930,
AT2G23450, LecRK-I.9, AT4G11570, AS2, AT1G19710, AT3G17050, AT2G40760, GlcNAc1pUT1, GRP23, AT2G29970, AT4G00755, MCM9, AT5G17340, AT1G02650, AT5G58090, CRF7, AT2G40116, AT1G34040, EXPB3, AST91, AT1G72700, AT5G36900, bZIP7, AT1G61930, AT1G77340,
GAUT11, AT2G05920, AT1G08845, AP2, AT1G11608, AT4G22360, AT3G15110, NAP57, AT1G54450, CYCJ18, RLK, IND, AT3G14240, AT1G04680, GSTU6, AT5G56240, AT3G55940, RBL3, AT3G54925, AT1G34281, DEAR3, MIR171b, AT4G02540, AT5G63350, RABA1g,
DOT5, AT1G08270, AT4G08580, AT3G59052, AT4G27585, AT1G04445, DWF4, AT1G78480, AT1G63570, PIP1;4, TCP9, AT5G01110, AT5G41330, EXPA12, AT3G51750, AT3G25700, AT1G23510, AT5G19257, ABCC13, AT2G08986, DPA4, EMB3136, AT3G13440, AT5G03030, AHL1,
FCLY, SPA2, TBL28, AT2G12630, NAKR2, AGP17, AT4G38810, MRLK, MRPL11, AT5G01420, AT4G02820, AT5G01160, AT2G19410, AT2G27580, AT3G21950, AT1G53200, AT4G11876, AT2G01023, HEC1, AT4G24610, AT4G36580, AT2G30050, AT1G44890, AT5G40150, GATA4,
AGF1, AT4G25930, AT2G22270, PHO1, AT4G19070, PERK12, TBL24, MGT7, FH6, AT1G07030, AT3G10440, AT2G21130, AT1G77790, AT5G45650, AT1G22720, RAD4, AT2G41770, AT1G61850, AT5G13590, AT3G01430, RPS1, AT4G08330, MYB305, AT2G07687, CYP702A8,
AT5G43870, HAL3A, UGT87A2, AT1G72070, RWA2, YKT61, AT5G18710, AT5G47290, AT3G10760, BZO2H1, MSL4, AT3G13700, AT1G61660, PUB18, SAM-2, AT5G47420, YUC6, MYB56, PIN1, AT2G28080, AT2G47610, ACBP5, AT2G20060, DGL, NBR1,
AT4G05523, ACBP4, TT7, AT3G42290, CWINV2, APTX, EXPA4, AT4G32860, TIM44-2, AT3G57830, AT3G20360, PHYA, emb2458, AT3G53820, AT1G72530, AT5G15700, AT4G26460, AT4G07520, AT4G29020, AT5G51440, PERK8, AT1G49390, EMB3119, RSZ22, AT3G45770,
AT5G15070, LEA4-5, AT5G39730, AT3G25805, AT3G52470, AT1G29195, mtLPD2, PDLP1, AT1G10640, AT4G24805, AT2G32150, PAD2, AT2G26730, UGT84A3, AT2G43140, AT1G11850, AT2G34540, AT1G19060, AT1G55040, AT1G68400, COS1, PUT2, BCAT3, MIRO2, AT3G41979,
AT3G51950, AT5G67430, AT3G30737, AT1G53163, AT2G45820, AT3G45965, AT1G05135, RKL1, AT1G26100, AT4G33960, MCM4, FU, AT1G72210, AT4G06550, CESA6, AT5G50360, AT5G51910, AT5G24500, ILA, ROL5, EXPA1, AT5G22390, AT3G09540, AT1G45688, AT3G09160,
AT5G24570, AT2G31585, AT4G16500, AT1G28570, AT2G40200, AT3G27130, FBH4, AT1G67750, CESA1, BRXL4, APE2, CLE16, AT5G16700, AT1G30090, AT2G46900, PPX1, AT1G35560, MSL5, AT5G10040, FMO GS-OX4, XYL4, ERD2, AT5G55893, AT4G08867, AT5G61350,
ELC, LFR, AT5G37550, APL, PUP4, At17.1, AT5G23850, AT1G22610, NAXT1, AT1G07200, MAN2, CXIP1, AT5G27370, SVR1, AT5G56050, REV, AT3G01572, AT1G77200, PSBP-1, LTI78, AT1G14450, AT3G44450, AT5G05795, AT2G17930, TPS03,
AT5G04680, AT1G19960, CSI1, ZWI, RAD23B, RBP47C, CXE16, TEL2, CEL5, AT1G76580, AT2G31005, SGT, AT1G44770, AT1G01570, BR6OX2, BBX30, AT4G16830, AT3G29773, AT1G27150, PGL34, AT1G53060, AT1G67035, ADL6, AT5G61570, UBP6,
XRCC3, AT2G21480, AT1G62450, AT3G16010, AT5G33280, ZFP8, BSK11, AK-LYS1, AT4G33060, PAP25, AT3G02250, ARC5, BSK10, AT2G34250, AT1G28400, AT3G01690, PMEPCRF, AT4G13270, FRS5, AT5G22490, AT2G39610, AT2G14220, UBP1A, AT5G44286, AT1G76870,
AT4G16750, BT1, AT3G57480, PTAC17, FLA15, AT1G48610, AT1G25320, TBL38, AT1G77405, AT4G34480, RHA1, AT3G23450, AT5G66940, HEC3, AT4G20820, AT1G78070, ABR1, AT1G19000, LGT9, AT2G46550, 5PTASE13, AT3G54450, AT5G19810, AT1G69790, PMH2,
CML41, AT1G33265, SOB5, AT5G61290, AT1G23300, AT5G17600, MIR834, ARR4, AT3G51230, AT4G10650, TUB4, AT1G19400, AT3G47800, GH9B7, AT1G67820, AT3G14890, STN8, IBH1, GulLO6, MES5, FLS1, AT3G53600, CKX4, PLP5, CHX21,
AT1G24485, NUDT11, AT2G40233, BBX12, AT3G28260, TTL3, ZFHD1, AT3G09915, SERAT1;1, AT5G50012, YLS2, AT1G24530, AT3G44840, AT1G36395, AT4G07516, ALA2, SBT1.3, AT5G15060, AT5G58680, TBL23, AT1G51410, XTH6, GATA7, AT2G01720, AT5G02460,
PUB22, LOL1, AT3G26130, AT3G28695, KDR, AT4G36510, CRD1, AT2G30560, GPP1, AGP4, G2484-1, PEX6, TPPB, AT3G07200, AT1G68040, AT3G15470, EDL3, BBX15, AT1G80140, AT3G60730, MBD7, STP12, AT1G26940, TRY, AT3G13900,
TPP2, AT5G23575, FRO1, AT5G49580, PIF4, AT3G01810, SPT, AT4G16680, CYP86A1, AT5G05300, UBC10, PME3, AT5G07315, AT2G05580, ATZW10, AT4G38405, AT1G22480, AT3G28430, AT4G05586, CSY3, AT3G11591, AT4G37432, KAK, AT3G55720, AT3G61826,
AT2G28507, TTN1, AT3G28160, AT3G48460, AT4G23530, AT1G54095, RSL1, AT2G22802, AT1G53540, AT4G15620, AT4G31250, AT4G29630, GIK, OFP12, BZIP25, AT2G26240, AT5G60250, AT5G38240, CYSB, DOX1, AT3G48030, AT3G19020, ZIP5, mtHsc70-1, AT5G15750,
AT2G09800, ERF9, SHN2, AT1G71690, AT5G18610, AT1G23180, AT5G11850, AT3G60980, AT5G11225, KCO2, AT5G46080, ARP, TMAC2, AT1G03022, GID1B, AT1G08390, AT1G06720, PP2C5, AT2G21840, AT2G19180, AAE5, AT2G36950, RCA, ADK1, AT5G18850,
AT5G23955, AT1G05020, ckl4, PI-4KBETA2, AT1G28281, EMB2771, AT5G17570, AT1G11210, AT3G48510, PSBO1, AT4G17100, ARI7, IRT2, AT4G18650, AT3G41762, AT3G47875, CLC-D, UBP25, MEF18, AT3G05130, IKU2, AT2G23672, LOG9, AT3G11580, AGL103,
AT4G17975, AT2G04150, CIB1, AT5G38300, AT5G40790, APT4, AT1G71950, AT2G37950, AT4G12050, AT1G16520, AT4G31890, AT5G44080, AT1G14780, KCR2, FBP7, AT5G65170, AT1G25570, HB32, AT5G53620, AT1G58400, AT5G43240, XTH4, UMAMIT43-psi, AT5G61660, AT5G63180

Transcription factor: ERF38 (AT2G35700)
